# negative regulation of myeloid cell apoptotic process (GO:0033033)

Organism: Mus musculus
Source: miEAA, GO Annotations indirect mature

microRNAs (38):
mmu-miR-1187, mmu-miR-1192, mmu-miR-134-5p, mmu-miR-135a-2-3p, mmu-miR-15a-5p, mmu-miR-16-5p, mmu-miR-181a-5p, mmu-miR-1904, mmu-miR-195a-5p, mmu-miR-204-5p, mmu-miR-210-3p, mmu-miR-290a-5p, mmu-miR-292a-5p, mmu-miR-297b-3p, mmu-miR-3065-5p, mmu-miR-3098-3p, mmu-miR-3105-3p, mmu-miR-339-5p, mmu-miR-340-5p, mmu-miR-34a-5p, mmu-miR-429-3p, mmu-miR-449a-5p, mmu-miR-466a-3p, mmu-miR-466a-5p, mmu-miR-466d-3p,
mmu-miR-466d-5p, mmu-miR-466e-3p, mmu-miR-466e-5p, mmu-miR-466i-5p, mmu-miR-466k, mmu-miR-466l-3p, mmu-miR-466l-5p, mmu-miR-466p-5p, mmu-miR-467g, mmu-miR-495-3p, mmu-miR-497a-5p, mmu-miR-503-5p, mmu-miR-9-5p
